Organism: Homo sapiens
Source: Enrichr library Rummagene kinases
Set type: gene sets mined from supplementary tables of open-access papers
Resource: https://rummagene.com/

Genes (79):
AKAP7 ANKRD60 ANXA6 APOF ARHGAP23 ARID4A ART4 BLVRA BOD1L1 CAMK2N2 CATSPERT CHST15 CNGA3 COASY COG8 CSRNP3 CTPS1 CXCL5 CXCL6 DNAH14 DOCK4 DTX1 ECPAS FBXO43 FLG2
GJA3 GRIA1 HDAC8 HIRA HNRNPUL2 KNTC1 KRTAP1-1 KRTAP1-3 KRTAP1-4 KRTAP1-5 LGR6 MFAP5 MID2 MIS18BP1 MRPS18A MYL12A MYL12B NFKBIZ NIP7 NME7 NRAS OTUD7B PACSIN2 PCYT1A PDHB
PLA2G4F PLPPR4 PRDM6 PRR22 PSMD12 RBM43 RGMA RUSC2 SCN5A SEC63 SELENOM SFTA2 SH3RF3 SIX5 SLC16A5 SLC6A13 SUPT16H TAF6 TBC1D12 TERT TIFA TMF1 TOP3B TUBB3 YJEFN3
ZCCHC4 ZFP62 ZNF664 ZNF804B

Gene list: PMC4521181-oncsis201520x8.pdf-66-NTRK1 NTRK1
Study: PMC4521181
